# spermatogenic failure 44

Organism: Rattus norvegicus
Source: Rat Genome Database disease ontology annotations
Evidence codes: ISO sequence orthology

A spermatogenic failure characterized by high prevalence of acephalic sperm and reduced progressive motility of sperm that has material basis in homozygous or compound heterozygous mutation in the CEP112 gene on chromosome 17q24.1.

Genes annotated directly (1):
- Cep112 (centrosomal protein 112): ISO from OMIM; ISO from ClinVar PMID:25741868

Identifier: DOID:0112109
Synonyms: SPGF44
Parent terms: is a autosomal recessive disease; is a spermatogenic failure
